Organism: Saccharomyces cerevisiae S288C
Source: Gene Ontology annotations
Aspect: biological process
Evidence codes: IBA biological aspect of ancestor; IGI genetic interaction; IMP mutant phenotype; IPI physical interaction

Genes annotated directly (6):
- NFU1 (Nfu1p): involved in, IGI with BOL3 PMID:27532773; IMP PMID:27532773; IPI with LYS4 PMID:27532773; IPI with BIO2 PMID:27532773; 5 more
- ISA2 (Isa2p): involved in, IMP (has input LYS4; has input ACO1) PMID:21987576; IMP (part of mitochondrial respiratory chain complex III assembly) PMID:40642800
- GRX5 (monothiol glutaredoxin GRX5): involved in, IMP PMID:23615440
- JAC1 (J-type chaperone JAC1): involved in, IMP (has input YFH1) PMID:11278728; IMP (has input ACO1) PMID:11278728
- ISA1: involved in, IMP (has input LYS4; has input ACO1) PMID:21987576
- BOL1 (Bol1p): involved in, IGI with GRX5 PMID:27532773; IMP PMID:27532773; IPI with GRX5 PMID:27532773; IBA

GO term: [4Fe-4S] cluster assembly
The incorporation of four iron atoms and four sulfur atoms into an iron-sulfur cluster.
Identifier: GO:0044572
Synonyms: 4Fe-4S cluster assembly
Parent terms: is a iron-sulfur cluster assembly
